# malic enzyme activity

Organism: Gallus gallus
Source: Gene Ontology annotations
Aspect: molecular function
Evidence codes: IEA electronic annotation

Catalysis of the oxidative decarboxylation of malate with the concomitant production of pyruvate.

Genes annotated directly (3):
- LOC121108229 (NAD-dependent malic enzyme, mitochondrial-like): enables, IEA
- ME1 (malic enzyme 1): enables, IEA
- ME3 (malic enzyme 3): enables, IEA

Identifier: GO:0004470
Parent terms: is a malate dehydrogenase activity
Child terms with annotated genes: malate dehydrogenase (decarboxylating) (NAD+) activity (1); malate dehydrogenase (decarboxylating) (NADP+) activity (3)
